Organism: Xenopus laevis
Source: Xenbase phenotype annotations

Genes whose perturbation gives this phenotype (2):
- chd1.L (chromodomain helicase DNA binding protein 1 L homeolog): morpholino injection PMID:32918369
- chd1.S (chromodomain helicase DNA binding protein 1 S homeolog): morpholino injection PMID:32918369

Phenotype: decreased size of the basihyal
An abnormal reduction in the size of the basihyal.
Identifier: XPO:0128952
Synonyms: abnormally small basihyal
